# lysosome-related organelle biogenesis variant

Organism: Caenorhabditis elegans
Source: WormBase phenotype annotations

Variations in the processes that are carried out at the cellular level which results in the assembly, arrangement of constituent parts, or disassembly of membrane bound organelles, known as lysosome-related organelles (LROs) that, like lysosomes, have an acidic interior and generally act to digest components of the cell but are distinct in function, composition, and morphology, compared to control.

Genes whose perturbation gives this phenotype (4):
- bec-1 (Beclin homolog): (allele) WBPaper00041842; (RNAi) WBPaper00041842
- cep-1 (Transcription factor cep-1): (allele) WBPaper00041842
- frh-1 (Frataxin, mitochondrial): (RNAi) WBPaper00041842
- T19E7.24 (ncRNA): (allele) WBPaper00041842

Identifier: WBPhenotype:0002265
Parent terms: is a organelle organization biogenesis variant
